# PMC3797167 F7

Organism: Homo sapiens
Source: Enrichr library PFOCR Pathways 2023
Set type: genes read from a pathway figure of a published paper
Resource: https://pfocr.wikipathways.org/

Genes (10):
- CCL20 (C-C motif chemokine ligand 20)
- CXCL1 (C-X-C motif chemokine ligand 1)
- GSK3B (glycogen synthase kinase 3 beta)
- IGF1 (insulin like growth factor 1)
- IL17RC (interleukin 17 receptor C)
- PC (pyruvate carboxylase)
- PCX
- TRAF2 (TNF receptor associated factor 2)
- TRAF5 (TNF receptor associated factor 5)
- TRAF6 (TNF receptor associated factor 6)

Study: PMC3797167
